# ESR2 (estrogen receptor 2)

Organism: Homo sapiens
Source: DoRothEA
Confidence scale: A (highest, curated) to E (lowest, predicted from motifs or co-expression)

Confidence A, negative mode of regulation (1):
- SERPINE1 (serpin family E member 1)

Confidence A, positive mode of regulation (16):
- TGFA (transforming growth factor alpha)
- IL1RAP (interleukin 1 receptor accessory protein)
- PGR (progesterone receptor)
- FOS (Fos proto-oncogene, AP-1 transcription factor subunit)
- MKNK2 (MAPK interacting serine/threonine kinase 2)
- TMSB4X (thymosin beta 4 X-linked)
- COLEC12 (collectin subfamily member 12)
- CD68 (CD68 molecule)
- JUN (Jun proto-oncogene, AP-1 transcription factor subunit)
- EBAG9 (estrogen receptor binding site associated antigen 9)
- CTSD (cathepsin D)
- PTPRC (protein tyrosine phosphatase receptor type C)
- TFF1 (trefoil factor 1)
- OXT (oxytocin/neurophysin I prepropeptide)
- TERT (telomerase reverse transcriptase)
- RARA (retinoic acid receptor alpha)
